Organism: Dictyostelium discoideum
Source: Gene Ontology annotations
Aspect: biological process
Evidence codes: IBA biological aspect of ancestor

Genes annotated directly (3):
- DDB_G0273027 (hypothetical protein): involved in, IBA
- DDB_G0274073 (hypothetical protein): involved in, IBA
- trmt5 (tRNA -methyltransferase): involved in, IBA

GO term: tRNA N1-guanine methylation
The process whereby a guanine in tRNA is methylated at position N1 of the guanine.
Identifier: GO:0002939
Parent terms: is a tRNA methylation
